GO term: phytanoyl-CoA dioxygenase activity
Species: Macaca mulatta
Database: Gene Ontology annotations
Description: Catalysis of the reaction: 2-oxoglutarate + O2 + phytanoyl-CoA = 2-hydroxyphytanoyl-CoA + CO2 + succinate.
Identifier: GO:0048244
Parent terms: is a 2-oxoglutarate-dependent dioxygenase activity
Aspect: molecular function
Evidence codes: IBA biological aspect of ancestor; IEA electronic annotation

Genes annotated directly (1):
- PHYH (phytanoyl-CoA 2-hydroxylase): enables, IEA; IBA
